GO term: dCTP catabolic process
Species: Arabidopsis thaliana
Database: Gene Ontology annotations
Description: The chemical reactions and pathways resulting in the breakdown of dCTP, deoxycytidine triphosphate.
Identifier: GO:0006253
Synonyms: dCTP breakdown; dCTP catabolism; dCTP degradation
Parent terms: is a deoxyribonucleoside triphosphate catabolic process; is a pyrimidine deoxyribonucleoside triphosphate catabolic process; is a pyrimidine deoxyribonucleotide catabolic process; is a dCTP metabolic process
Aspect: biological process
Evidence codes: IEA electronic annotation

Genes annotated directly (1):
- AT3G25400 (dCTP pyrophosphatase-like protein): involved in, IEA
